# SREBF2 (sterol regulatory element binding transcription factor 2)

Organism: Homo sapiens
Source: ChEA3 tissue library, hematopoietic
Content: genes co-expressed with the factor in samples of this tissue

Co-expressed genes (300):
KHSRP, FASN, EIF4G1, PTBP1, PPP6R1, GANAB, PRPF19, TRIM28, MAZ, ZBTB12, FADS2, LMNB2, LSS, PRRC2A, FBXL19, U2AF2, NELFB, EEF2, PSMD3, DHCR24, ZNF768, LMNB1, HNRNPUL1, TRAF7, HNRNPUL2-BSCL2,
SCD, SENP3, SF3A2, SCAF1, CCDC106, MTA1, ERF, MTA2, DHCR7, SEC61A1, NOP9, PCYT2, ARHGDIA, LRP5, ATXN2L, HMGA1, CHTF8, YWHAG, BLTP2, PRR12, GNB1, EIF5A, MSN, APH1A, SLC7A1,
TUBB, ATAD3A, CLUH, WDR5, NACC1, SCRIB, TTLL12, AKT1, ACTN4, HDGF, CCAR2, PKM, ZNF598, ILF3, LRRC59, SSRP1, SURF4, DAZAP1, HMGCR, UBTF, SDF4, ATP1A1, TELO2, CALM3, CLPTM1,
MLC1, RALY, ESYT1, ATP2A2, SQLE, CALR, LRFN4, HIRA, CHERP, CFL1, KCNAB2, USP5, HNRNPL, HNRNPK, PKN1, NEURL4, IDH2, NRROS, TYMS, MCM2, FADS1, ZNF777, MYH9, BAG6, DCAF15,
NUP210, RAVER1, VCP, HYOU1, HNRNPM, ANKRD63, ACLY, AP3D1, TLN1, PFN1, HNRNPUL2, ANAPC2, SF3A1, EIF4A1, CNOT3, SPINDOC, INSIG1, RPS2, EIF4H, RAC3, ARHGEF2, RBM42, VARS1, SMARCB1, P4HB,
CSNK1G2, OGDH, MGAT4B, RP11-343C2.11, TMEM102, IRAK1, FDFT1, KLF16, SREBF1, KDM5C, BTBD2, PCBP1, HMGCS1, FKBP4, POLR2A, TNRC18, FUS, CIC, DGCR2, SND1, FAM78A, UPF1, SNRNP70, DDB1, YBX1,
RCC2, C1QBP, ACTG1, PIEZO1, H2AX, CARM1, TMEM250, MTSS2, SH3BP5L, CENPB, SPN, SMG5, SRSF1, PDIA3, WDR82, NUCLEOLIN, YKT6, CEP131, GJD3, PLA2G3, PPP1R9B, SART1, SLC52A2, ESRRA, UBE2M,
SLC1A5, GSK3A, ZC3H7B, SLC4A2, NDOR1, PCNX3, NSMF, NFE2L1, UNC13D, ZNF865, KIFC1, RAB35, RAI1, DDX54, USP19, INPPL1, ABHD16B, PHRF1, ELK1, ISY1-RAB43, SCYL1, CENPVL3, SSBP4, SRRT, GAPDH,
CSK, TMEM109, DNM2, ATXN7L3, LPCAT1, FSCN1, CICP16, CTC-281F24.5, BOP1, CAPN1, TGFB1, FLNA, ACTR2, STIP1, SLC39A7, ELAVL1, FAM168B, CAPN15, UBA1, ATP13A1, TBC1D9B, EIF3B, DIAPH1, HSF1, AC005943.2,
CTB-50L17.10, DGKZ, PBX2, LARP1, GATAD2A, MVD, CLSTN1, INTS1, RPL11, PFKL, SBF1, POLDIP2, ZNF664, RPS2P5, SLC25A10, AP1B1, ATN1, TOMM40, HNRNPA2B1, GTF3C1, NUCB1, KPNB1, SLC7A5, SRRM2, NOMO1,
PRKDC, HDLBP, ASPNAT, INO80E, MLLT1, NCOR2, MRPL12, ICMT, SRCAP, TAOK2, PPAN-P2RY11, USP20, HCFC1, RPL7A, EIF4G2, GRK2, DOT1L, RANGAP1, CLCN7, HSPA8, DYNLL2, SMARCD1, LYL1, TUBA1B, SAFB,
GNB2, ZNF646, MYC, ZDHHC8, SLC16A13, TMEM259, IPO7, KHDRBS1, ALX3, WDR1, VAT1, HNRNPAB, SLC25A3, NOTCH1, HNRNPA0, GNAI2, ADAT3, PRPF8, SLCO4A1, AP1S1, TMEM129, MBOAT7, DNAJC5, SYMPK, CANX
